GO term: heart valve morphogenesis
Species: Mus musculus
Database: Gene Ontology annotations
Description: The process in which the structure of a heart valve is generated and organized.
Identifier: GO:0003179
Parent terms: is a anatomical structure morphogenesis; part of heart valve development
Child terms with annotated genes: aortic valve morphogenesis (30); atrioventricular valve morphogenesis (28); coronary sinus valve morphogenesis (1); pulmonary valve morphogenesis (20); sinoatrial valve morphogenesis (1); heart valve formation (15)
Aspect: biological process
Evidence codes: IEA electronic annotation; IMP mutant phenotype

Genes annotated directly (10):
- Adamts9 (ADAM metallopeptidase with thrombospondin type 1 motif 9): involved in, IMP PMID:20096780
- Fam114a1 (family with sequence similarity 114, member A1): acts upstream of or within, IMP PMID:35671117
- Fgfrl1 (fibroblast growth factor receptor-like 1): acts upstream of or within, IMP PMID:19383940
- Mtor (mechanistic target of rapamycin kinase): acts upstream of or within, IMP PMID:25139234
- Nfatc1 (nuclear factor of activated T cells, cytoplasmic, calcineurin dependent 1): acts upstream of or within, IMP PMID:9515963
- Scx (scleraxis scleraxis bHLH transcription factor): involved in, IMP PMID:18802027
- Sox9 (SRY (sex determining region Y)-box 9): acts upstream of or within, IMP PMID:17350610
- Tbx20 (T-box 20): involved in, IEA
- Tgfb1 (transforming growth factor, beta 1): involved in, IMP PMID:8009224
- Tgfb2 (transforming growth factor, beta 2): acts upstream of or within, IMP (results in morphogenesis of heart valve) PMID:21780244 | involved in, IMP PMID:11390347

Further genes annotated to more specific terms (47):
Sox4, Jag1, Smad2, Naglu, Nos3, Dll4, Tbx5, Rb1, Emilin1, Acvr1, Slit3, Hey2, Axin2, Robo1, Adamts19, Mdm4, Bmpr2, Adamts5, Gata5, Ccn1, Bmp4, Bmpr1a, Olfm1, Gja5, Stra6,
Twist1, Mef2c, Efna1, Eln, Robo2, Rhoa, Gata4, Zfpm1, Tgfbr2, Notch1, Zfpm2, Mdm2, Heyl, Dchs1, Smad6, Notch2, Hey1, Slit2, Gata3, Tie1, Bmp2, Smad4
